Adams-Oliver syndrome 5
Rattus norvegicus, Rat Genome Database disease ontology annotations

An Adams-Oliver syndrome that has material basis in heterozygous mutation in the NOTCH1 gene on chromosome 9q34.3.

Identifier: DOID:0061347
Synonyms: AOS5
Parent terms: is a autosomal dominant disease; is a Adams-Oliver syndrome
Evidence codes: ISO sequence orthology

Genes annotated directly (1):
- Notch1 (notch receptor 1): ISO from OMIM; ISO from ClinVar PMID:12590261
